Disease: Cecal Neoplasms
Species: Homo sapiens
Database: Rat Genome Database disease ontology annotations
Description: Tumors or cancer of the CECUM.
Identifier: DOID:9003694
Synonyms: cecal neoplasm; cecum neoplasm; neoplasm of caecum
Parent terms: is a cecal disease; is a Intestinal Neoplasms
Child terms with annotated genes: appendiceal neoplasm (2)
Evidence codes: EXP inferred from experiment; IAGP association of genotype and phenotype; ISO sequence orthology

Genes annotated directly (6):
- ATM (ATM serine/threonine kinase): IAGP from ClinVar PMID:11606401
- CCND1 (cyclin D1): EXP from CTD PMID:14688030
- CTNNB1 (catenin beta 1): EXP from CTD PMID:14688030
- KRAS (KRas proto-oncogene, GTPase): EXP from CTD PMID:14688030
- KRT20 (keratin 20): EXP from CTD PMID:14688030
- TP53 (tumor protein p53): ISO from CTD PMID:14688030

Further genes annotated to more specific terms (2):
NAP1L1, DAXX
